Organism: Homo sapiens
Source: Enrichr library BioPlex 2017
Set type: proteins that physically interact with the named protein or belong to its complex
Resource: http://bioplex.hms.harvard.edu/

Genes (10):
- ADRM1 (ADRM1 26S proteasome ubiquitin receptor)
- CCDC74B (coiled-coil domain containing 74B)
- CCDC92 (coiled-coil domain containing 92)
- DVL2 (dishevelled segment polarity protein 2)
- PSMB3 (proteasome 20S subunit beta 3)
- PSMB9 (proteasome 20S subunit beta 9)
- PSMD12 (proteasome 26S subunit, non-ATPase 12)
- PSMD5 (proteasome 26S subunit, non-ATPase 5)
- PSMD7 (proteasome 26S subunit, non-ATPase 7)
- UCHL5 (ubiquitin C-terminal hydrolase L5)

Set: PSMD8
